GO term: L-lactate dehydrogenase (NAD+) activity
Species: Pseudomonas aeruginosa PAO1
Database: Gene Ontology annotations
Description: Catalysis of the reaction: (S)-lactate + NAD+ = pyruvate + NADH + H+.
Identifier: GO:0004459
Parent terms: is a L-2-hydroxycarboxylate dehydrogenase (NAD+) activity; is a L-lactate dehydrogenase activity
Aspect: molecular function
Evidence codes: IBA biological aspect of ancestor

Genes annotated directly (2):
- lldA (L-lactate dehydrogenase): enables, IBA
- lldD (L-lactate dehydrogenase): enables, IBA
